Curly Tail MP:0003051
Mus musculus, Enrichr library MGI Mammalian Phenotype Level 4 2024

Set type: genes associated with a phenotype
Resource: http://www.informatics.jax.org/

Genes (56):
Aebp1, Apaf1, Axin2, Bmp10, Bmper, Celsr1, Cep57, Chuk, Crkl, Cyp26a1, Dchs1, Dlg1, Dll3, Dync2i1, F2r, Fat4, Fgf3, Fgf9, Fgfr2, Fkbp8, Fzd3, Glce, Grhl2, Grhl3, Ift140,
Ift54, Irf6, Kdm2b, Lama5, Tbx1, Lrp6, Mdfi, Meox1, Mysm1, Noto, Pax3, Plagl1, Plxnb2, Pole4, Porcn, Psen1, Rpl38, Rpl5, Rps7, Sc5d, Scd1, Scrib, Sestd1, Sox11, T,
Tcea1, Tcf15, Traf4, Vangl2, Zeb1, Zic2
